iModulon: N Reduction iModulon
Species: Escherichia coli K-12 MG1655
Database: iModulonDB, dataset modulome
Regulator: FlhDC+ModE+NarP+NarL+Fnr
Function: Electron transfer via nitrate reductases (periplasmic and A), cytochrome c
Category: Energy Metabolism
Overlap with the known regulon: precision 75%, recall 100%
Method: independent component analysis of an RNA expression compendium
Expression variance explained: 0.60%

Member genes:
- ccmH (b2194): holocytochrome c synthetase - thiol:disulfide oxidoreductase CcmH [Inorganic ion transport and metabolism]
- ccmG (b2195): holocytochrome c synthetase - thiol:disulfide oxidoreductase CcmG [Post-translational modification, protein turnover,and chaperones]
- ccmF (b2196): holocytochrome c synthetase membrane subunit CcmF [Post-translational modification, protein turnover,and chaperones]
- ccmE (b2197): periplasmic heme chaperone [Post-translational modification, protein turnover,and chaperones]
- ccmD (b2198): heme trafficking system membrane protein CcmD [Intracellular trafficking, secretion, and vesicular transport]
- ccmC (b2199): heme trafficking system membrane protein CcmC [Intracellular trafficking, secretion, and vesicular transport]
- ccmB (b2200): heme trafficking system membrane protein CcmB [Post-translational modification, protein turnover,and chaperones]
- ccmA (b2201): heme trafficking system ATP-binding protein [Post-translational modification, protein turnover,and chaperones]
- napC (b2202): periplasmic nitrate reductase cytochrome c protein [Energy production and conversion]
- napB (b2203): periplasmic nitrate reductase cytochrome c550 protein [Energy production and conversion]
- napH (b2204): ferredoxin-type protein NapH [Energy production and conversion]
- napG (b2205): ferredoxin-type protein NapG [Energy production and conversion]
- napA (b2206): periplasmic nitrate reductase subunit NapA [Energy production and conversion]
- napD (b2207): NapA signal peptide-binding chaperone NapD [Inorganic ion transport and metabolism]
- napF (b2208): ferredoxin-type protein [Energy production and conversion]
- nirC (b3367): nitrite transporter NirC [Inorganic ion transport and metabolism]
- nrfA (b4070): cytochrome c552 nitrite reductase [Energy production and conversion]
- nrfB (b4071): periplasmic nitrite reductase penta-heme c-type cytochrome [Energy production and conversion]
- nrfC (b4072): putative menaquinol-cytochrome c reductase 4Fe-4S subunit [Energy production and conversion]
- nrfD (b4073): putative menaquinol-cytochrome c reductase subunit NrfD [Inorganic ion transport and metabolism]
